Transcription factor: ZKSCAN7 (zinc finger with KRAB and SCAN domains 7)
Species: Homo sapiens
Database: ChEA3 tissue library, osteoblast
Content: genes co-expressed with the factor in samples of this tissue

Co-expressed genes (300):
TUBE1, ZNF181, HERPUD1, KCNT2, ZNF84, THBS3, SH3YL1, ZNF260, RNF41, PCDHGA10, RBM39, ZNF248, ADM2, FAN1, C17orf107, XPOT, ZNF420, ZFP90, ALDH1L2, MEX3C, SENP6, SUPT7L, HECTD2, ZNF329, ZNF197,
COG3, TTC14, GCNA, ZNF10, PSAT1, ZMYM5, PCDHB14, RNF146, ZNF605, CCPG1, HTRA1, ZNF235, ZNF334, PAPSS1, TCEA1, ZNF623, PLEKHA1, DCAF10, CYP2R1, BAG2, ZNF234, ZNF419, PCDHB15, CEBPG, GATAD1,
ZNF561, ZNF770, ZNF287, KLHDC1, FEM1B, C19orf12, ZNF25, PLXDC2, GPBP1L1, NALCN, ZNF418, HEMK2, SPIN3, DMTF1, ZNF577, SRGAP2C, COG5, POLI, SESN2, RNF170, AC074141.3, DCAF17, PCDHB10, CLDN18, AMACR,
TPD52L1, DPY19L4, ATAD1, GPX8, DNAJC10, OGT, ZNF154, ZNF322, LRRC27, ZNF140, ATF2, RP11-795F19.5, QRICH2, IFRD1, SLC6A9, ZNF302, ARHGEF2, ZNF461, FBXO42, SMG1P7, IFT80, RNF217, ZSCAN21, ZNF781, PPIC,
VPS36, LRRC49, TRIM13, IARS1, SLC38A2, SEPSECS, GSTA4, RBM48, RCBTB2, LPAR6, SENP7, ZBED3, RRN3P1, ZBTB11, CDC42BPA, TTC13, COL5A1, CATSPERE, GORAB, PCDHB13, ASNS, KMT5B, RP11-295P9.13, MARK3, TSTD2,
ZNF285, ASPN, HEATR5A, ZNF773, HGSNAT, MRPS31P5, ZMAT3, ODR4, WDR11, SKIL, MDH1B, ZNF566, ZKSCAN1, ZNF251, PRSS35, SIAH1, FBN1, LATS1, ZCCHC8, TMEM168, ADGRL1, SESN3, KIAA0753, RP11-295K3.1, TMEM267,
ARHGAP5, TTC17, TDRD6, CARF, CCDC174, FAM8A1, BIVM, CGGBP1, ARL14EP, KLHDC7B, DAAM1, TMEM260, IL1RAP, COL21A1, ZNF549, SEL1L, CAPN7, CLTCL1, CAMTA2, ZNF570, TIA1, ATF6, ZNF615, ZFP2, TBC1D19,
ZNF112, TRMT13, AC138969.4, RNF19A, BCLAF3, RP11-848P1.9, PLEKHA8, LMF1, VPS26B, EDIL3, COL5A2, SLC35A1, PIEZO2, SLC35A5, PRMT2, BMP1, ZNF547, SPAST, GOLM2, UBTD2, ITGA11, TRIM4, ZNF204P, MMAA, TRIB3,
RALGAPB, CCNT2, IFITM10, ZNF354A, PABIR1, MIA2, ZSCAN26, DBT, MYNN, ZNF737, ZFP62, ZMYM6, HCFC2, LARP6, ZNF449, SSPN, TTC39B, EXD2, ZMYND11, ZNF613, FYRD1, RCOR3, DNAJB14, PTPRM, UBN2,
LAMB1, CLCC1, RP4-800G7.2, SLC9D1, NFE2L2, KIDINS220, TRAM1, FSTL1, DRC11, CMTR2, THBS2, COL3A1, IMPACT, N4BP2L2, ADAMTS10, PREPL, TAS2R5, LRRC37A3, TM9SF2, PCDHB4, RNF103, ADCY10P1, TBCEL, FAM220A, FSBP,
ZNF607, RAD52, INTS3, ZNF224, PMS1, OMA1, COL11A2, AKTIP, ZBTB10, TMEM184C, NDFIP1, PHLDB2, C2orf42, ZNF18, COL11A1, KIAA0232, PJVK, PCDHB12, DMGDH, ZNF540, DPY19L3, PTPN4, TRAPPC11, WARS1, AKNA,
SLC37A3, VCAN, GTF2I, TOR1AIP1, ECM2, CLIP4, UBE2H, COL12A1, MTERF2, SLC30A5, ZNF655, TMEM39A, FBXO11, EFCAB13, TMX3, ZNF783, AMZ2P1, PRDM11, ZNF780B, B3GALNT1, ZNF146, GLT8D2, RP11-30L15.4, ZNF529, PTPN21
